microRNA set: renal outer medulla development (GO:0072054)
Species: Homo sapiens
Database: miEAA, GO Annotations indirect mature

microRNAs (77):
- hsa-miR-1207-5p
- hsa-miR-23b-5p
- hsa-miR-6785-5p
- hsa-miR-4685-5p
- hsa-miR-532-3p
- hsa-miR-3689b-3p
- hsa-miR-4710
- hsa-miR-4747-5p
- hsa-miR-3689a-3p
- hsa-miR-548g-5p
- hsa-miR-6134
- hsa-miR-1468-3p
- hsa-miR-873-5p
- hsa-miR-548aj-5p
- hsa-miR-9500
- hsa-miR-7854-3p
- hsa-miR-6848-3p
- hsa-miR-23a-5p
- hsa-miR-6808-5p
- hsa-miR-548aw
- hsa-miR-335-5p
- hsa-miR-378a-5p
- hsa-miR-940
- hsa-miR-6821-3p
- hsa-miR-4713-5p
- hsa-miR-6747-3p
- hsa-miR-548f-5p
- hsa-miR-4632-3p
- hsa-miR-4784
- hsa-miR-6858-5p
- hsa-miR-6865-5p
- hsa-miR-4764-5p
- hsa-miR-2116-3p
- hsa-miR-30b-3p
- hsa-miR-6843-3p
- hsa-miR-6851-5p
- hsa-miR-150-5p
- hsa-miR-6886-5p
- hsa-miR-1228-3p
- hsa-miR-6883-5p
- hsa-miR-6837-5p
- hsa-miR-4698
- hsa-miR-5196-5p
- hsa-miR-3714
- hsa-miR-4433b-3p
- hsa-miR-4736
- hsa-miR-4722-5p
- hsa-miR-3150b-3p
- hsa-miR-149-3p
- hsa-miR-1273h-5p
- hsa-miR-3934-5p
- hsa-miR-3689d
- hsa-miR-6849-5p
- hsa-miR-4689
- hsa-miR-6780a-5p
- hsa-miR-6815-5p
- hsa-miR-125a-3p
- hsa-miR-764
- hsa-miR-19b-3p
- hsa-miR-6799-5p
- hsa-miR-4728-5p
- hsa-miR-765
- hsa-miR-7150
- hsa-miR-6790-3p
- hsa-miR-6879-5p
- hsa-miR-3681-5p
- hsa-miR-6871-5p
- hsa-miR-548x-5p
- hsa-miR-3689c
- hsa-miR-3691-5p
- hsa-miR-6893-5p
- hsa-miR-640
- hsa-miR-7113-5p
- hsa-miR-19a-3p
- hsa-miR-6779-5p
- hsa-miR-4763-3p
- hsa-miR-7106-5p
